Abnormal Vitreous Body Morphology (MP:0002699)
Mus musculus, Enrichr library KOMP2 Mouse Phenotypes 2022

Set type: genes associated with a phenotype
Resource: https://www.mousephenotype.org/

Genes (134):
- Pign (phosphatidylinositol glycan anchor biosynthesis, class N)
- Elapor1 (endosome-lysosome associated apoptosis and autophagy regulator 1)
- Chordc1 (cysteine and histidine rich domain containing 1)
- Il36rn (interleukin 36 receptor antagonist)
- Arf3 (ARF GTPase 3)
- Stim1 (stromal interaction molecule 1)
- Cyp7a1 (cytochrome P450, family 7, subfamily a, polypeptide 1)
- Nifk (nucleolar protein interacting with the FHA domain of MKI67)
- Msh3 (mutS homolog 3)
- Disc1 (disrupted in schizophrenia 1)
- Atg14 (autophagy related 14)
- Tmem225 (transmembrane protein 225)
- Satb1 (special AT-rich sequence binding protein 1)
- Tspan8 (tetraspanin 8)
- Fam162a (family with sequence similarity 162, member A)
- Tspan32 (tetraspanin 32)
- Ror2 (receptor tyrosine kinase-like orphan receptor 2)
- Sack1b (scaffolding CK1 anchoring protein B)
- Dnm1l (dynamin 1-like)
- Bag5 (BCL2-associated athanogene 5)
- Chsy1 (chondroitin sulfate synthase 1)
- Sarnp (SAP domain containing ribonucleoprotein)
- Chchd2 (coiled-coil-helix-coiled-coil-helix domain containing 2)
- Glipr1 (GLI pathogenesis related 1)
- Nell1 (NEL-like 1)
- Apcdd1 (adenomatosis polyposis coli down-regulated 1)
- Nbas (neuroblastoma amplified sequence)
- Dnaja2 (DnaJ heat shock protein family (Hsp40) member A2)
- Pdlim7 (PDZ and LIM domain 7)
- Uggt1 (UDP-glucose glycoprotein glucosyltransferase 1)
- Plxna4 (plexin A4)
- Sh3tc1 (SH3 domain and tetratricopeptide repeats 1)
- Tulp2 (TUB like protein 2)
- Sowaha (sosondowah ankyrin repeat domain family member A)
- Cacna2d2 (calcium channel, voltage-dependent, alpha 2/delta subunit 2)
- Chrnd (cholinergic receptor, nicotinic, delta polypeptide)
- Aspn (asporin)
- Il25 (interleukin 25)
- Fa2h (fatty acid 2-hydroxylase)
- Ankrd11 (ankyrin repeat domain 11)
- Hacd3 (3-hydroxyacyl-CoA dehydratase 3)
- Zc3h11a (zinc finger CCCH type containing 11A)
- Rspo1 (R-spondin 1)
- Rrp1b (ribosomal RNA processing 1B)
- Crmp1 (collapsin response mediator protein 1)
- Nup210 (nucleoporin 210)
- Cdk5rap3 (CDK5 regulatory subunit associated protein 3)
- Sox21 (SRY (sex determining region Y)-box 21)
- Pdhx (pyruvate dehydrogenase complex, component X)
- Khsrp (KH-type splicing regulatory protein)
- Aif1 (allograft inflammatory factor 1)
- Ebf2 (early B cell factor 2)
- Tmem50b (transmembrane protein 50B)
- Galk2 (galactokinase 2)
- Ggps1 (geranylgeranyl diphosphate synthase 1)
- Zdhhc14 (zinc finger, DHHC domain containing 14)
- Fads6 (fatty acid desaturase domain family, member 6)
- Celsr1 (cadherin, EGF LAG seven-pass G-type receptor 1)
- Tctn1 (tectonic family member 1)
- Agbl1 (ATP/GTP binding protein-like 1)
- Mapk6 (mitogen-activated protein kinase 6)
- Mei4 (meiotic double-stranded break formation protein 4)
- Hipk4 (homeodomain interacting protein kinase 4)
- Spz1 (spermatogenic leucine zipper 1)
- S100a1 (S100 calcium binding protein A1)
- Fgfr1op2 (FGFR1 oncogene partner 2)
- Serping1 (serine (or cysteine) peptidase inhibitor, clade G, member 1)
- Grik3 (glutamate receptor, ionotropic, kainate 3)
- Mx2 (MX dynamin-like GTPase 2)
- Gapdh (glyceraldehyde-3-phosphate dehydrogenase)
- Sptan1 (spectrin alpha, non-erythrocytic 1)
- Srr (serine racemase)
- Adgrl4 (adhesion G protein-coupled receptor L4)
- Hmbs (hydroxymethylbilane synthase)
- Mc5r (melanocortin 5 receptor)
- Gpsm2 (G-protein signalling modulator 2 (AGS3-like, C. elegans))
- Plcb1 (phospholipase C, beta 1)
- Il9 (interleukin 9)
- Lat (linker for activation of T cells)
- Fsd2 (fibronectin type III and SPRY domain containing 2)
- Xdh (xanthine dehydrogenase)
- Alas1 (aminolevulinic acid synthase 1)
- Slc44a3 (solute carrier family 44, member 3)
- Farp1 (FERM, ARH/RhoGEF and pleckstrin domain protein 1)
- Slc37a2 (solute carrier family 37 (glycerol-3-phosphate transporter), member 2)
- Cln8 (CLN8 transmembrane ER and ERGIC protein)
- Gsta4 (glutathione S-transferase, alpha 4)
- Adamts18 (ADAM metallopeptidase with thrombospondin type 1 motif 18)
- Eef1d (eukaryotic translation elongation factor 1 delta)
- Ctrc (chymotrypsin C)
- Klk5 (kallikrein related-peptidase 5)
- Tex2 (testis expressed gene 2)
- Coq6 (coenzyme Q6 monooxygenase)
- Clca2 (chloride channel accessory 2)
- St8sia6 (ST8 alpha-N-acetyl-neuraminide alpha-2,8-sialyltransferase 6)
- Cant1 (calcium activated nucleotidase 1)
- Olfml2b (olfactomedin-like 2B)
- Saxo1 (stabilizer of axonemal microtubules 1)
- Gnptab (N-acetylglucosamine-1-phosphate transferase, alpha and beta subunits)
- Slc7a11 (solute carrier family 7 (cationic amino acid transporter, y+ system), member 11)
- Il9r (interleukin 9 receptor)
- Nol3 (nucleolar protein 3 (apoptosis repressor with CARD domain))
- Pcsk1 (proprotein convertase subtilisin/kexin type 1)
- Phkg1 (phosphorylase kinase gamma 1)
- Dis3 (DIS3 homolog, exosome endoribonuclease and 3'-5' exoribonuclease)
- Grik5 (glutamate receptor, ionotropic, kainate 5 (gamma 2))
- Adamts6 (ADAM metallopeptidase with thrombospondin type 1 motif 6)
- Plac8 (placenta-specific 8)
- Fpr3 (formyl peptide receptor 3)
- Zbtb16 (zinc finger and BTB domain containing 16)
- Adamts12 (ADAM metallopeptidase with thrombospondin type 1 motif 12)
- Galnt13 (polypeptide N-acetylgalactosaminyltransferase 13)
- Mmp2 (matrix metallopeptidase 2)
- Eppin (epididymal peptidase inhibitor)
- Mettl5 (methyltransferase 5, N6-adenosine)
- Capn12 (calpain 12)
- Rbm22 (RNA binding motif protein 22)
- Tmem145 (transmembrane protein 145)
- Spred2 (sprouty-related EVH1 domain containing 2)
- Tgds (TDP-glucose 4,6-dehydratase)
- Ahctf1 (AT hook containing transcription factor 1)
- Nt5e (5' nucleotidase, ecto)
- Mmd (monocyte to macrophage differentiation-associated)
- Tle3 (transducin-like enhancer of split 3)
- Rtn4rl2 (reticulon 4 receptor-like 2)
- Ssr1 (signal sequence receptor, alpha)
- Ccdc25 (coiled-coil domain containing 25)
- Akap13 (A kinase anchor protein 13)
- Man2a1 (mannosidase 2, alpha 1)
- Rbm20 (RNA binding motif protein 20)
- Thbs2 (thrombospondin 2)
- Apmap (adipocyte plasma membrane associated protein)
- S100a3 (S100 calcium binding protein A3)
- Pdp1 (pyruvate dehydrogenase phosphatase catalytic subunit 1)
